microRNA set: GO0010468 regulation of gene expression
Species: Homo sapiens
Database: miEAA, miRWalk GO mature

microRNAs (95):
- hsa-let-7a-5p
- hsa-let-7b
- hsa-let-7b-5p
- hsa-let-7g-5p
- hsa-miR-1-3p
- hsa-miR-100-5p
- hsa-miR-103a-3p
- hsa-miR-106a-5p
- hsa-miR-106b-3p
- hsa-miR-107
- hsa-miR-122-5p
- hsa-miR-124-3p
- hsa-miR-125b-5p
- hsa-miR-126-3p
- hsa-miR-128-3p
- hsa-miR-129-5p
- hsa-miR-1301-3p
- hsa-miR-1303
- hsa-miR-130b-3p
- hsa-miR-137-3p
- hsa-miR-138-5p
- hsa-miR-140-5p
- hsa-miR-145-5p
- hsa-miR-148a-3p
- hsa-miR-148b-3p
- hsa-miR-152-3p
- hsa-miR-155-5p
- hsa-miR-15a-5p
- hsa-miR-15b-5p
- hsa-miR-16-5p
- hsa-miR-17-5p
- hsa-miR-181a-3p
- hsa-miR-181a-5p
- hsa-miR-183-5p
- hsa-miR-185-5p
- hsa-miR-18a-5p
- hsa-miR-191-5p
- hsa-miR-192-5p
- hsa-miR-193b-3p
- hsa-miR-194-5p
- hsa-miR-195-5p
- hsa-miR-199b-5p
- hsa-miR-200b-3p
- hsa-miR-200c-3p
- hsa-miR-203a-3p
- hsa-miR-20a-5p
- hsa-miR-20b-5p
- hsa-miR-21-5p
- hsa-miR-215-5p
- hsa-miR-217-5p
- hsa-miR-218-5p
- hsa-miR-22-3p
- hsa-miR-221-3p
- hsa-miR-222-3p
- hsa-miR-223-3p
- hsa-miR-23a-3p
- hsa-miR-24-3p
- hsa-miR-25-3p
- hsa-miR-26a-5p
- hsa-miR-26b-5p
- hsa-miR-27a-3p
- hsa-miR-29a-3p
- hsa-miR-29b-3p
- hsa-miR-29c-3p
- hsa-miR-302a-3p
- hsa-miR-302b-3p
- hsa-miR-30a-3p
- hsa-miR-320a-3p
- hsa-miR-328-3p
- hsa-miR-335-5p
- hsa-miR-33a-5p
- hsa-miR-34a-5p
- hsa-miR-34b-3p
- hsa-miR-34b-5p
- hsa-miR-34c-5p
- hsa-miR-378a-3p
- hsa-miR-421
- hsa-miR-424-5p
- hsa-miR-425-5p
- hsa-miR-429
- hsa-miR-449a
- hsa-miR-449b-5p
- hsa-miR-519c-3p
- hsa-miR-522-3p
- hsa-miR-615-3p
- hsa-miR-625-5p
- hsa-miR-7-5p
- hsa-miR-708-5p
- hsa-miR-744-5p
- hsa-miR-766-3p
- hsa-miR-877-5p
- hsa-miR-9-5p
- hsa-miR-92a-3p
- hsa-miR-96-5p
- hsa-miR-98-5p
